Organism: Rattus norvegicus
Source: Gene Ontology annotations
Aspect: molecular function
Evidence codes: IDA direct assay; IEA electronic annotation; ISO sequence orthology; ISS sequence or structural similarity

Genes annotated directly (9):
- Akr1b15 (aldo-keto reductase family 1 member B15): enables, IDA PMID:20709016; ISO
- Akr1b1 (aldo-keto reductase family 1 member B1): enables, IEA; ISS; ISO
- Akr1b10 (aldo-keto reductase family 1 member B10): enables, IDA PMID:20709016; ISO
- Rdh8 (retinol dehydrogenase 8): enables, IEA
- Dhrs2 (dehydrogenase/reductase 2): enables, IEA
- Dhrs7 (dehydrogenase/reductase 7): enables, ISO
- Dhrs4 (dehydrogenase/reductase 4): enables, IEA; ISS; ISO
- Rdh10 (retinol dehydrogenase 10): enables, IEA
- Rdh13 (retinol dehydrogenase 13): enables, ISO

Genes annotated directly: enables, IEA; ISO (4):
- Rdh12 (retinol dehydrogenase 12)
- Dhrs3 (dehydrogenase/reductase 3)
- Rdh14 (retinol dehydrogenase 14)
- Rdh11 (retinol dehydrogenase 11)

GO term: all-trans-retinol dehydrogenase (NADP+) activity
Catalysis of the reaction: all-trans-retinol + NADP+ = all-trans-retinal + NADPH + H+.
Identifier: GO:0052650
Synonyms: NADP-retinol dehydrogenase activity
Parent terms: is a alcohol dehydrogenase (NADP+) activity
